Organism: Mus musculus
Source: miEAA, GO Annotations indirect mature

microRNAs (34):
mmu-miR-743b-3p, mmu-miR-503-5p, mmu-miR-29c-3p, mmu-miR-7b-5p, mmu-miR-34b-5p, mmu-miR-706, mmu-miR-466f-3p, mmu-miR-466q, mmu-miR-328-3p, mmu-miR-1195, mmu-miR-195a-5p, mmu-miR-29a-3p, mmu-miR-29b-3p, mmu-miR-186-5p, mmu-miR-874-3p, mmu-miR-204-5p, mmu-miR-9-5p, mmu-miR-743a-3p, mmu-miR-298-5p, mmu-miR-3970, mmu-miR-672-3p, mmu-miR-377-3p, mmu-miR-871-3p, mmu-miR-3089-5p, mmu-miR-211-5p,
mmu-miR-181b-5p, mmu-miR-23a-5p, mmu-miR-343, mmu-miR-339-5p, mmu-miR-669c-3p, mmu-miR-467f, mmu-miR-3473c, mmu-miR-129-5p, mmu-miR-541-5p

microRNA set: aspartic-type endopeptidase activity (GO:0004190)
